# 15674362-SuppTable3

Organism: Homo sapiens
Source: Harmonizome dataset GeneSigDB Published Gene Signatures
Set type: PubMedID
Association: gene-PubMedID associations by PubMedID of publication reporting gene signature
Measurement: association by data aggregation

Genes (8):
- PMAIP1 (phorbol-12-myristate-13-acetate-induced protein 1)
- BCL2 (BCL2 apoptosis regulator)
- BIRC5 (baculoviral IAP repeat containing 5)
- BIK (BCL2 interacting killer)
- BCL2A1 (BCL2 related protein A1)
- BMF (Bcl2 modifying factor)
- BID (BH3 interacting domain death agonist)
- CFLAR (CASP8 and FADD like apoptosis regulator)

Study: PMID:15674362
Link: http://genesigdb.org/genesigdb/signaturedetail.jsp?signatureId=15674362-SuppTable3
